Organism: Homo sapiens
Source: miEAA, miRTarBase mature

microRNAs (2):
- hsa-miR-125b-5p
- hsa-miR-155-5p

microRNA set: NEU1
